Organism: Rattus norvegicus
Source: Gene Ontology annotations
Aspect: biological process
Evidence codes: IEA electronic annotation; ISO sequence orthology

Genes annotated directly (5):
- Fgf4 (fibroblast growth factor 4): involved in, IEA; ISO
- Fgf7 (fibroblast growth factor 7): involved in, ISO
- Hand2 (heart and neural crest derivatives expressed 2): acts upstream of or within, ISO
- Msx1 (msh homeobox 1): involved in, ISO
- Shh (sonic hedgehog signaling molecule): acts upstream of or within, ISO

Further genes annotated to more specific terms (11):
Bmp7, Six2, Fat4, Fgfr2, Dchs2, Gpc3, Bmp2, Dchs1, Tbx2, Osr1, Ctnnb1

GO term: mesenchymal cell proliferation
The multiplication or reproduction of cells, resulting in the expansion of a mesenchymal cell population. A mesenchymal cell is a cell that normally gives rise to other cells that are organized as three-dimensional masses, rather than sheets.
Identifier: GO:0010463
Parent terms: is a cell population proliferation
Child terms with annotated genes: mesenchymal cell proliferation involved in lung development (4); kidney mesenchymal cell proliferation (2); condensed mesenchymal cell proliferation (4); mesenchymal cell proliferation involved in ureteric bud development (2); metanephric cap mesenchymal cell proliferation involved in metanephros development (1)
